PHso1L
Caenorhabditis elegans, WormBase anatomy annotations

Post-embryonic cell of pedigree TL.paa, phasmid sockets.

Identifier: WBbt:0004112
Synonyms: TL.paa
Parent terms: is a post-embryonic cell; is a phasmid socket cell; part of lumbar ganglion left; part of phasmid left sensillum

Genes expressed here (16):
- daf-6 (SSD domain-containing protein): WBPaper00025237 | enriched, WBPaper00065841
- inx-5 (Innexin-5): WBPaper00034741
- lite-1 (High-energy light unresponsive protein 1): WBPaper00046411 | enriched, WBPaper00065841
- unc-53 (Adapter protein unc-53;Calponin-homology (CH) domain-containing protein): WBPaper00005353 | uncertain, WBPaper00005353
- ser-3 (G-protein coupled receptors family 1 profile domain-containing protein): WBPaper00028562
- lin-44 (Abnormal cell lineage protein 44): WBPaper00038522 | enriched, WBPaper00065841
- pnc-1 (nicotinamidase): WBPaper00045161 | enriched, WBPaper00065841
- ztf-16 (Zinc finger protein ztf-16): WBPaper00040681
- wrt-5 (Warthog protein 5): WBPaper00003717
- ver-1 (Protein ver-1): uncertain, WBPaper00005430
- ahr-1 (Aryl hydrocarbon receptor protein 1): WBPaper00013450
- hlh-29 (BHLH domain-containing protein): WBPaper00029063
- unc-73 (CRAL-TRIO domain-containing protein;DH domain-containing protein;Rho guanine nucleotide exchange factor 26;Triple functional domain protein): WBPaper00003027
- trak-1 (HAP1 N-terminal domain-containing protein): WBPaper00031987
- mab-31 (Male abnormal protein mab-31): WBPaper00036735
- alr-1 (Homeobox ARX homolog alr-1): WBPaper00026656

Genes expressed here: enriched, WBPaper00065841 (371):
aagr-4, abch-1, abcx-1, abu-12, abu-13, acc-2, acn-1, acs-3, acy-4, adt-2, agmo-1, anr-29, anr-49, atf-2, atf-8, B0393.5, B0403.5, bed-3, blmp-1, brp-1, bus-10, bus-24, C01B10.11, C02F5.14, C02F5.5,
C04F12.16, C05D9.4, C06E7.4, C06G1.1, C07E3.10, C07F11.2, C08G9.2, C09G9.5, C11H1.5, C11H1.9, C14B9.3, C15F1.2, C16B8.2, C18D11.1, C25E10.12, C25E10.5, C26B9.3, C30G12.4, C34B2.4, C34B4.3, C34C12.6, C34D1.4, C35A11.2, C36B7.5, C39E9.7,
C39E9.8, C46H11.3, C49H3.16, C50F4.8, C52G5.2, C56E10.3, cdh-3, ceh-30, ceh-43, che-14, clec-139, cnc-10, cnnm-1, col-105, col-109, col-111, col-113, col-120, col-14, col-154, col-173, col-174, col-177, col-186, col-33,
col-34, col-48, col-61, col-68, col-69, col-75, col-89, col-97, cpg-22, cpg-23, cpn-2, cuti-1, cutl-12, cutl-16, cutl-17, cutl-20, cutl-21, cutl-24, cutl-26, cutl-28, cutl-29, cutl-3, cutl-4, cutl-8, cutl-9,
cyp-23A1, daam-1, dbd-14, dbd-15, dbd-17, dbd-20, dbd-5, dbd-7, dbd-8, dbd-9, dex-1, dhs-16, dhs-5, dnj-24, dpy-13, dpy-31, dsl-1, dve-1, dyf-4, eat-20, elf-1, F01D5.6, F08G2.8, F09A5.2, F10D11.6,
F14F9.8, F15A8.1, F18E9.4, F22B7.1, F26D2.3, F26F12.5, F32D8.7, F33A8.7, F33D4.6, F35H8.2, F36H1.11, F39D8.3, F42A9.18, F44E2.4, F44F4.3, F45E4.5, F46C3.6, F46C8.8, F46G11.2, F49H12.7, F52E1.5, F55F8.8, F56B3.2, F56D3.1, F57C9.6,
F57F5.3, F57G12.2, F58E6.13, F59B10.5, F59E11.6, F59E11.7, F59F5.7, fbxa-81, fbxb-101, fbxb-118, fbxb-75, fkb-7, frpr-5, fshr-1, gad-3, ges-1, glb-15, gldi-7, gly-6, gpx-5, grd-12, grd-15, grd-16, grh-1, grl-12,
grl-18, gst-31, gst-35, H03E18.1, H10E21.4, H14N18.2, H14N18.4, H27A22.1, hex-2, hhat-1, hil-7, hpo-36, hsp-43, ifc-2, igcm-1, inpp-1, jud-4, K02G10.15, K03H9.3, K12G11.6, let-4, let-653, lgc-21, lgc-27, lgc-33,
lgc-45, lin-12, lin-26, lin-42, lin-46, lin-48, lipl-6, lips-3, lips-7, lips-9, lon-8, lpr-1, lpr-3, lpr-4, lpr-5, lpr-6, ltd-1, M03A8.3, M03E7.2, M03F4.6, mab-7, mam-5, mam-8, mboa-1, mlt-8,
mlt-9, mltn-13, mua-3, nas-13, nas-30, nas-31, nas-7, nas-8, nccd-1, ncx-3, nhr-120, nhr-183, nhr-219, nhr-25, noah-2, nsph-1.2, nssp-20, nsy-4, nsy-7, nxnr-1, oac-37, oac-46, osr-1, otpl-1, paqr-3,
pde-1, pept-2, pgph-2, phlp-2, plin-1, plst-1, pot-3, pqn-35, ptr-1, ptr-10, ptr-12, ptr-14, ptr-15, ptr-16, ptr-17, ptr-18, ptr-2, ptr-23, ptr-4, ptr-8, pugs-4, qua-1, R02E4.3, R03H10.2, R05G9R.1,
R07E5.4, R07G3.8, R08A2.5, R102.11, R11D1.13, R13H7.2, ram-5, rfip-2, rga-2, rhi-1, rhr-1, rig-4, rin-1, scav-2, sem-2, snf-12, snf-3, spi-1, spig-12, spp-13, spp-24, sqrd-1, sqt-3, srlf-1, srr-1,
sru-27, sssh-1, sta-2, str-87, suro-1, T01D3.3, T06C10.3, T06D8.10, T08B1.4, T09F5.12, T13C2.2, T16G1.2, T17H7.7, T19A5.3, T19B10.2, T20D4.3, T20F5.4, T23B12.5, T23F4.2, tep-1, tir-1, toh-1, tsen-34, tth-1, ttm-1,
ttr-20, ttx-1, txdc-12.1, tyr-5, vab-9, W01C8.5, W02F12.8, W05B10.4, W06A11.1, W06G6.10, W06G6.20, W09G12.10, wrt-6, Y105E8A.13, Y11D7A.19, Y11D7A.5, Y18H1A.9, Y22D7AL.6, Y23H5B.3, Y32G9B.1, Y32H12A.1, Y38H6A.5, Y41G9A.5, Y43D4A.5, Y45F10D.14,
Y46G5A.29, Y46H3C.5, Y46H3C.7, Y48G8AL.12, Y48G8AL.16, Y53F4B.27, Y54F10AM.6, Y56A3A.33, Y65A5A.1, Y69H2.1, Y71G12B.17, Y71G12B.25, Y73B6BL.44, zak-1, ZC443.1, zipt-2.2, ZK1290.14, ZK154.1, ZK669.3, ZK84.1, ztf-30
